# endosomal transport

Organism: Rattus norvegicus
Source: Gene Ontology annotations
Aspect: biological process
Evidence codes: IBA biological aspect of ancestor; IDA direct assay; IEA electronic annotation; IEP expression pattern; IMP mutant phenotype; ISO sequence orthology; ISS sequence or structural similarity; NAS non-traceable author statement

The directed movement of substances mediated by an endosome, a membrane-bounded organelle that carries materials enclosed in the lumen or located in the endosomal membrane.

Genes annotated directly (21):
- Als2 (alsin Rho guanine nucleotide exchange factor ALS2): acts upstream of or within, ISO | involved in, IBA
- Anxa8 (annexin A8): involved in, IBA; ISO
- Ap5b1 (adaptor related protein complex 5 subunit beta 1): involved in, IEA; ISS; IBA; ISO
- Ap5m1 (adaptor related protein complex 5 subunit mu 1): involved in, ISS; IBA; ISO
- Arl8b (ARF like GTPase 8B): acts upstream of or within, ISO | involved in, IBA
- Bloc1s6 (biogenesis of lysosomal organelles complex 1 subunit 6): involved in, IEA
- Lamtor1 (late endosomal/lysosomal adaptor, MAPK and MTOR activator 1): involved in, IEA; ISS; ISO
- Lamtor1l1 (late endosomal/lysosomal adaptor, MAPK and MTOR activator 1 like 1): involved in, IEA; ISS; ISO
- Lrp2 (LDL receptor related protein 2): involved in, IMP PMID:9039057
- Nsg1 (neuronal vesicle trafficking associated 1): involved in, IMP PMID:18299352
- Rassf9 (Ras association domain family member 9): involved in, NAS PMID:9837933
- Snap25 (synaptosome associated protein 25): involved in, IDA PMID:16481393
- Snx1 (sorting nexin 1): involved in, IEP PMID:11110793
- Snx18 (sorting nexin 18): involved in, IBA; IEA; ISO
- Snx27 (sorting nexin 27): acts upstream of or within, ISO | involved in, IMP PMID:17828261; IEA; ISO
- Snx33 (sorting nexin 33): involved in, IBA; IEA; ISO
- Vps16 (VPS16 core subunit of CORVET and HOPS complexes): involved in, IEA
- Vps4a (vacuolar protein sorting 4 homolog A): involved in, IBA; ISO
- Vti1a (vesicle transport through interaction with t-SNAREs 1A): involved in, IEA
- Washc4 (WASH complex subunit 4): acts upstream of or within, ISO | involved in, IBA; ISO
- Zfyve16 (zinc finger FYVE-type containing 16): involved in, IBA; ISO

Genes annotated directly: involved in, ISO (9):
Cracr2a, Tom1, Bltp1, Ap5z1, Cdc50a, Picalm, Tmcc1, Mx2, Rab22a

Genes annotated directly: involved in, IBA (11):
- Als2cl (ALS2 C-terminal like)
- Arl8a (ARF like GTPase 8A)
- Bloc1s1 (biogenesis of lysosomal organelles complex-1, subunit 1)
- Bloc1s2 (biogenesis of lysosomal organelles complex-1, subunit 2)
- Eps15 (epidermal growth factor receptor pathway substrate 15)
- Eps15l1 (epidermal growth factor receptor pathway substrate 15-like 1)
- Itsn1 (intersectin 1)
- Rab31 (RAB31, member RAS oncogene family)
- Reps2 (RALBP1 associated Eps domain containing 2)
- Snapin (SNAP-associated protein)
- Zfyve9 (zinc finger FYVE-type containing 9)

Genes annotated directly: acts upstream of or within, ISO (8):
- Ehd1 (EH-domain containing 1)
- Was (WASP actin nucleation promoting factor)
- Diaph3 (diaphanous-related formin 3)
- Alms1 (ALMS1, centrosome and basal body associated protein)
- Agap2 (ArfGAP with GTPase domain, ankyrin repeat and PH domain 2)
- Htt (huntingtin)
- Vps4b (vacuolar protein sorting 4 homolog B)
- Washc5 (WASH complex subunit 5)

Genes annotated directly: involved in, IEA; ISO (12):
- Abca1 (ATP binding cassette subfamily A member 1)
- Ankfy1 (ankyrin repeat and FYVE domain containing 1)
- Ap5s1 (adaptor related protein complex 5 subunit sigma 1)
- Arhgap1 (Rho GTPase activating protein 1)
- Cdc50b (cell division cycle 50 P4-ATPase accessory subunit B)
- Coro1c (coronin 1C)
- Rab5b (RAB5B, member RAS oncogene family)
- Rab5c (RAB5C, member RAS oncogene family)
- Rabgef1 (RAB guanine nucleotide exchange factor 1)
- Snx32 (sorting nexin 32)
- Snx9 (sorting nexin 9)
- Wipi1 (WD repeat domain, phosphoinositide interacting 1)

Genes annotated directly: involved in, ISS; ISO (9):
Dpy30 Myo5b Rab10 Rab13 Rab35 Rab5a Rab5al1 Sgsm3 Washc1

Further genes annotated to more specific terms (204):
AABR07028902.1 Acap2 Aktip Ankrd27 Ankrd50 Ap1g1 Ap1s1 Ap1s2 Ap3d1 Arf6 Arfrp1 Arl1 Arl4c Atg14 Atp6ap1 Baiap3 Bcl2l1 Becn1 Bet1l Bltp3b Btbd8 Ccdc22 Ccdc93 Chmp1a Chmp1b2
Chmp2b Chmp3 Chmp4b Chmp4bl1 Chmp4c Chmp5 Chmp7 Cln5 Cltc Cmtm6 Coro1a Ctsd Dctn1 Dennd10 Dennd1a Dennd1b Dennd1c Dennd2a Dennd5a Dmxl1 Dmxl2 Dnajc13 Dnm1l Dop1a Dync1li1
Ehbp1 Ehbp1l1 Ehd2 Ehd3 Ehd4 Eipr1 Emp2 Entr1 Entr1l1 Entr1l2 Entr1l3 Epg5 Erbin Erc1 Evi5 Fcgr2b Fhip1b Flna Gbf1 Gcc2 Gga1 Gga3 Gosr1 Grip1 Grip2
Hap1 Hgs Hook1 Hook2 Hook3 Kif16b Laptm4b Leprot Leprotl1 Lmtk2 Lrrc1 Lrrc7 Lyst Magel2 Micall1 Micall2 Mvb12a Myo1d Nme4 Pdcd6ip Pheta1 Pheta2 Pik3c3 Pik3r4 Pikfyve
Plekha3 Plekhj1 Prepl Ptpn23 Rab11a Rab11b Rab11fip3 Rab11fip4 Rab12 Rab14 Rab17 Rab29 Rab4b Rab6a Rab6b Rab7a Rab7b Rab8a Rab8b Rab9a Rab9b Rbsn Rcsd1 Rgp1 Rhobtb3
Ric1 Rilp Rnf126 Rufy1 Rufy4 Scarb2 Scrib Sec13 Sec16a Sec23a Sgsm2 Slc18a2 Slc66a2 Snap23 Snf8 Snx16 Snx17 Snx2 Snx3 Snx4 Snx5 Snx6 Snx7 Snx8 Sorl1
Sort1 Spag9 Stam Stx11 Stx12 Stx16 Stx5 Stx6 Stx7 Stx8 Tbc1d10a Tbc1d10b Tbc1d10c Tbc1d14 Tbc1d17 Tbc1d23 Tbc1d5 Tmem87a Tmem87b Tmf1 Trappc10 Trappc2b Trappc2l Trappc9 Trarg1
Trim27 Ube2o Ubxn6 Vamp3 Vamp4 Vcp Vps13b Vps25 Vps26a Vps26b Vps26c Vps28 Vps29 Vps35 Vps35l Vps36 Vps39 Vps50 Vps51 Vps52 Vps53 Vps54 Vta1 Vti1b Washc2c
Wdr81 Wdr91 Wipf3 Ykt6

Identifier: GO:0016197
Synonyms: endosome localisation
Parent terms: is a vesicle-mediated transport; is a intracellular transport
Child terms with annotated genes: endocytic recycling (94); endosome transport via multivesicular body sorting pathway (30); retrograde transport, endosome to Golgi (92); trans-Golgi network to recycling endosome transport (1); vesicle-mediated transport between endosomal compartments (28); synaptic vesicle endosomal processing (17)
